microRNA: mmu-miR-7212-5p
Species: Mus musculus
Database: DIANA-TarBase v9

Targets supported by HITS-CLIP (1):
Krt16
